microRNA set: AADN04010670.1
Species: Gallus gallus
Database: miEAA, miRBase Chromosomes precursor

microRNAs (1):
gga-mir-1717
